Meier-Gorlin syndrome 8
Homo sapiens, GenCC gene-disease validity submissions

Identifier: MONDO:0033046

Genes (1):
- MCM5 (minichromosome maintenance complex component 5): limited (unknown, Labcorp Genetics (formerly Invitae)) PMID:121194 PMID:251424; limited (autosomal recessive, PanelApp Australia) PMID:28198391
